Organism: Homo sapiens
Source: miEAA, miRTarBase mature

microRNAs (1):
hsa-miR-335-5p

microRNA set: OR1J2
